Organism: Caenorhabditis elegans
Source: WormEnrichr library GO Biological Process GeneRIF Predicted zscore
Set type: genes predicted for the term from their co-expression with genes already linked to it

Genes (200):
mef-2, clc-1, cat-4, prk-1, T22F7.4, unc-64, gpx-2, ZK470.2, nlp-40, R11F4.1, ttr-46, F02C12.1, T08B1.4, aat-5, bath-26, mmad-1, tdo-2, C18H9.6, cdr-6, clec-85, snb-2, iscu-1, cyp-33C7, T19D12.2, F07H5.5,
dap-1, gst-15, ampd-1, ZK1290.5, adah-1, F41G3.10, cri-2, nssp-41, catp-7, ncr-1, C18B2.4, ptr-8, brp-1, C05C12.4, pbo-1, vem-1, camt-1, snf-3, pqm-1, K09E9.1, saeg-1, fat-6, swt-6, txt-19, F36F2.2,
F13D11.3, hpo-6, F35E12.6, Y9C9A.16, hir-1, nspg-7.1, K02D10.1, faxc-2, hlh-11, tps-1, C18E9.9, gpd-3, C04E6.7, C54D10.3, ceh-18, E04F6.8, ubc-8, sod-4, ttm-2, ZK1055.6, cbp-3, ttr-23, Y53H1B.2, frpr-5, C50F4.1,
cest-26, ttr-24, F37C4.5, bar-1, igeg-1, T07F12.4, klf-1, exc-13, ZK1320.3, ipla-7, scrm-1, str-176, K03A11.5, Y105C5A.8, ttr-5, mfsc-1, Y22D7AL.15, T12A7.2, ttr-25, Y51H4A.25, F40A3.1, C08E8.4, fbxl-1, Y43C5A.2, D2030.2,
M01H9.3, ZK1320.2, F16H6.10, ttr-41, spp-14, F26A3.4, stdh-1, C08F11.3, F40H3.1, C39E9.8, Y4C6B.2, syx-2, F44A2.3, F46G10.2, Y32F6A.5, F45D3.4, C27H5.2, hil-1, rskn-2, Y69H2.3, clx-1, clc-25, ccg-1, nceh-1, F40F8.5,
msi-1, lec-6, C32F10.4, C44H9.5, F26G1.2, nhr-5, F53B2.8, ncs-2, E04F6.9, fbxa-29, dlk-1, Y6E2A.4, twk-7, cyp-32A1, F28C1.3, F15B9.6, aakg-4, unk-1, mgl-2, skr-3, F47B8.2, tpra-1, F56H9.2, gst-36, ZK1055.7,
txt-17, glb-1, sma-4, vhp-1, fbxa-87, R09B5.11, oaz-1, F42C5.4, msa-1, frm-10, bcmo-2, nlp-16, pxl-1, F54D5.3, F59B1.2, ttr-47, sqr-1, klp-4, nhr-130, ZK1290.13, cex-2, fbxa-59, kcc-2, swt-1, sma-10,
nhr-88, acl-12, F54C9.3, B0462.5, lro-1, lec-5, sup-1, F32B5.6, lys-2, T01E8.1, clec-65, gpcp-1, nhx-4, B0303.11, C07E3.3, fbxa-24, ZK856.7, M60.4, ets-9, clp-4, Y43E12A.2, C06B3.6, tax-6, nspg-13, nadk-1

Gene set: superoxide metabolic process (GO:0006801)
